# rRNA (adenine) methyltransferase activity

Organism: Gallus gallus
Source: Gene Ontology annotations
Aspect: molecular function
Evidence codes: IEA electronic annotation

Catalysis of the reaction: S-adenosyl-L-methionine + rRNA = S-adenosyl-L-homocysteine + rRNA containing methyladenine.

Genes annotated directly (1):
- TRMT61B (tRNA methyltransferase 61B): enables, IEA

Further genes annotated to more specific terms (5):
- TFB2M (transcription factor B2, mitochondrial)
- ZCCHC4 (zinc finger CCHC-type containing 4)
- METTL25B (methyltransferase like 25B)
- DIMT1 (DIM1 dimethyladenosine transferase 1 homolog)
- TFB1M (transcription factor B1, mitochondrial)

Identifier: GO:0016433
Parent terms: is a rRNA methyltransferase activity
Child terms with annotated genes: rRNA (adenine-N6,N6-)-dimethyltransferase activity (4); rRNA (adenine-N6-)-methyltransferase activity (1)
